# cugbp2

Organism: Homo sapiens
Source: Harmonizome dataset GeneRIF Biological Term Annotations
Set type: biological term
Association: gene-biological term associations from literature-supported statements describing functions of genes
Measurement: association by literature curation

Genes (7):
- APOE (apolipoprotein E)
- BIN1 (bridging integrator 1)
- CELF2 (CUGBP Elav-like family member 2)
- CLU (clusterin)
- MCL1 (MCL1 apoptosis regulator, BCL2 family member)
- SIRT1 (sirtuin 1)
- TP53 (tumor protein p53)
